microRNA set: response to light stimulus
Species: Mus musculus
Database: miEAA, miRPathDB GO Biological process mature

microRNAs (11):
mmu-miR-7650-3p, mmu-miR-1224-5p, mmu-miR-3079-5p, mmu-miR-130a-3p, mmu-miR-301a-3p, mmu-miR-1191b-3p, mmu-miR-34b-3p, mmu-miR-206-3p, mmu-miR-1a-3p, mmu-miR-130b-3p, mmu-miR-222-3p
